acetyltransferase complex
Homo sapiens, Harmonizome dataset COMPARTMENTS Text-mining Protein Localization Evidence Scores

A protein complex which is capable of acetyltransferase activity. (Gene Ontology, GO_1902493)

Set type: cellular component
Association: protein-cellular component associations from automated text-mining of biomedical literature
Measurement: association by text-mining

Genes (303):
KAT2B, TAF8, H4C8, H4C9, H4C4, H4C5, H4C1, H4C2, H4C3, H4C15, H4C12, H4C11, H4C6, H4C14, H4C13, H4C16, TRRAP, TADA2A, SGF29, ATXN7, NAA25, GLYATL1, H3-7, H3-3B, H3-3A,
TBP, NAA50, TADA3, KAT5, NAA15, SUPT20H, TADA2B, ATXN7L3, NAA10, NAA16, NAA30, MBIP, ISCA2, BTAF1, USP22, YEATS2, SF3B3, ING1, GTF2B, POLE4, H2BC26, H2BC18, H2BC9, H2BC5, H2BC7,
H2BC4, H2BC1, EP400, PCNP, TAF10, MRGBP, ENY2, MSL2, KAT2A, SYS1, POLE3, WDR5, NBPF1, DMAP1, ASH2L, CCDC134, SMARCA2, SMARCA4, NAA35, ARL8B, SMARCA1, BRD1, PTMS, TAF9B, ARFRP1,
TREX2, MEAF6, SETD2, SOX1, RBBP5, YEATS4, SUPT7L, MORF4L2, KAT6A, MCRS1, BRPF1, TMEM54, TAF1L, MSL3, SRRT, ZNF569, ZNF629, ZNF763, ZNF501, TCF3, SRCAP, ZNF44, BCL6B, CRX, BRPF3,
ZNF436, DNMT1, DDB1, LGALS1, SIRT2, KAT14, TAF12, SIRT7, NUFIP1, SIRT4, SIRT5, ZKSCAN7, NR2E3, GRIP1, PBX1, PYGO2, H2AC20, H2AC18, H2AC19, SIRT6, NCOA2, MAP3K7, TAF3, SNRPA1, KAT8,
ZNF135, TAF1, ING4, NRL, SMARCC1, H3-5, DDB2, SLK, BDP1, SUDS3, ING5, MORF4, POLR2I, TP53, RUVBL1, HINT1, H2AX, MED26, TCF12, TRIM10, TRIM26, BCL6, ELP3, TRIM15, BFSP2,
JTB, LRWD1, SMARCE1, TBX2, HCFC1, KDM5C, TPM1, ATM, SMG1, KAT7, EBP, NANS, NAA11, APTX, LGALS7B, KMT5A, RPS5, TAF15, SIRT1, ISYNA1, NSL1, MOCS2, KAT6B, CHD1, RUVBL2,
SIRT3, ELOVL4, CIB1, ANKRD2, ACTR3B, ING3, KMT5C, OFD1, CAND1, KSR1, PRC1, KMT2B, TBX5, ADH4, MARCKSL1, NPAT, VPS72, RNF20, H2AZ1, HDAC9, ELP4, HTT, TSC2, CUL4A, ADH1B,
TERF1, CNOT1, FOXP3, PLK1, LSM1, GGH, AGPS, PNN, CPSF4, UBE2N, LGALS4, B4GALNT2, ELP2, LDHA, CR1, MAGEA3, TAF6L, H2AJ, H2AC14, H2AC7, H2AC17, H2AC12, H2AC11, GLI2, MACROH2A2,
H2AZ2, H2AC4, H2AC8, SETD7, HDAC1, H2AB1, DPH3, H2AB2, MACROH2A1, IL7, HDAC6, PRKDC, NAT1, TPR, CARM1, FAM107A, TMPRSS2, TAFAZZIN, BEST1, BCAS3, ACSS2, SETD1A, EP300, E2F4, OXT,
GLI1, BRD8, MAPK8, OPRM1, CUL2, ELOB, HNMT, ATN1, TERT, RFX1, NUP98, HMGB1, OPA1, MGP, PAX5, MEIS1, SUMO3, POLR2G, TOP1, IMMT, SUMO2, CDKN2A, AQP1, SPG7, HOXD9,
HTATIP2, SMAD4, MYLK, RBM14, HMGA2, MATK, CYP21A2, EIF6, CREBBP, SUPT5H, CUL1, PPP6C, PPP3CC, XRCC6, ANP32A, HOXA9, PPP5C, PPP2CB, JUN, LHX3, CIITA, CASP7, PPP3CB, HDAC3, PPEF1,
PPP3CA, PPP1CB, ME3
